Gene list: positive regulation of striated muscle cell apoptotic process
Species: Homo sapiens
Database: Harmonizome dataset GO Biological Process Annotations
Description: Any process that increases the rate or extent of striated muscle cell apoptotic process, a form of programmed cell death induced by external or internal signals that trigger the activity of proteolytic caspases whose actions dismantle a striated muscle cell and result in its death. (Gene Ontology, GO_0010663)
Link: http://amigo.geneontology.org/amigo/term/GO:0010663
Set type: biological process
Association: gene-biological process associations from curated gene annotations
Measurement: association by literature curation

Genes (7):
- LTK (leukocyte receptor tyrosine kinase)
- HMGCR (3-hydroxy-3-methylglutaryl-CoA reductase)
- FNDC1 (fibronectin type III domain containing 1)
- TIGAR (TP53 induced glycolysis regulatory phosphatase)
- CXCR2 (C-X-C motif chemokine receptor 2)
- CAMK2A (calcium/calmodulin dependent protein kinase II alpha)
- TP53 (tumor protein p53)
